Organism: Mus musculus
Source: miEAA, GO Annotations indirect mature

microRNAs (16):
mmu-let-7e-5p, mmu-miR-122-5p, mmu-miR-136-5p, mmu-miR-1904, mmu-miR-23a-3p, mmu-miR-27a-3p, mmu-miR-29b-3p, mmu-miR-466b-5p, mmu-miR-466c-5p, mmu-miR-466l-3p, mmu-miR-466o-5p, mmu-miR-511-3p, mmu-miR-544-3p, mmu-miR-568, mmu-miR-873a-5p, mmu-miR-876-5p

microRNA set: response to molecule of bacterial origin (GO:0002237)
